Organism: Homo sapiens
Source: Enrichr library DSigDB
Set type: genes related to a drug: targets, kinase assay hits, perturbation signatures and literature links
Resource: http://tanlab.ucdenver.edu/DSigDB/DSigDBv1.0/

Genes (18):
AKT1, AKT2, AKT3, ATAD5, CHEK1, LCK, MAPK1, MAPK11, MAPK12, MAPK14, MAPK8, P2RX7, PPP1CA, PRKCA, ROCK1, RPS6KB1, SGK1, TDP1

Gene list: KN-62 TTD 00008809
